Compound: SHO-SAIKO-TO
Species: Homo sapiens
Database: DGIdb

Targets (4):
- CYP3A43 (cytochrome P450 family 3 subfamily A member 43): NCI
- HGF (hepatocyte growth factor): NCI
- IL2RA (interleukin 2 receptor subunit alpha): NCI
- IL10 (interleukin 10): NCI
